Disease: combined deficiency of vitamin K-dependent clotting factors 1
Species: Mus musculus
Database: Alliance of Genome Resources disease annotations
Description: A hereditary combined deficiency of vitamin K-dependent clotting factors that has material basis in homozygous or compound heterozygous mutation in the GGCX gene on chromosome 2p11.2.
Identifier: DOID:0112173
Synonyms: Factors II, VII, IX, And X, Combined Deficiency Of; Familial Multiple Coagulation Factor Deficiency III; FMFD III; Glutamic Acid, Deficient Gamma-Carboxylation Of; MCFD3; Multiple Coagulation Factor Deficiency III
Parent terms: is a autosomal recessive disease; is a hereditary combined deficiency of vitamin K-dependent clotting factors
Evidence codes: IEA electronic annotation

Associated genes (1):
- Ggcx (gamma-glutamyl carboxylase): implicated via orthology, IEA based on GGCX (Hsa)
